SSTR2
Homo sapiens, miEAA, miRTarBase mature

microRNAs (55):
hsa-miR-6807-5p, hsa-miR-4252, hsa-miR-4635, hsa-miR-6778-3p, hsa-miR-6742-3p, hsa-miR-504-3p, hsa-miR-183-5p, hsa-miR-4295, hsa-miR-7158-3p, hsa-miR-130b-3p, hsa-miR-588, hsa-miR-661, hsa-miR-4435, hsa-miR-5197-5p, hsa-miR-6736-3p, hsa-miR-3652, hsa-miR-6849-3p, hsa-miR-4659b-3p, hsa-miR-3187-3p, hsa-miR-564, hsa-miR-3663-5p, hsa-miR-6787-3p, hsa-miR-4695-3p, hsa-miR-766-3p, hsa-miR-6875-3p,
hsa-miR-6131, hsa-miR-3666, hsa-miR-4755-3p, hsa-miR-454-3p, hsa-miR-4716-5p, hsa-miR-191-3p, hsa-miR-4430, hsa-miR-3135b, hsa-miR-301b-3p, hsa-miR-6790-3p, hsa-miR-4680-5p, hsa-miR-192-5p, hsa-miR-6736-5p, hsa-miR-1227-3p, hsa-miR-130a-3p, hsa-miR-4781-3p, hsa-miR-6821-3p, hsa-miR-122-5p, hsa-miR-6720-5p, hsa-miR-215-5p, hsa-miR-4659a-3p, hsa-miR-106a-3p, hsa-miR-6512-3p, hsa-miR-203b-3p, hsa-miR-548s,
hsa-miR-6776-5p, hsa-miR-4701-3p, hsa-miR-1262, hsa-miR-378a-5p, hsa-miR-301a-3p
